Congenital torticollis
Homo sapiens, Enrichr library DisGeNET

Set type: genes associated with a disease
Resource: https://www.disgenet.org

Genes (10):
ELN, COL6A3, PPP2R5D, GDF6, MEOX1, CHD3, ASPN, COL6A2, GDF3, COL6A1
